GO term: neural crest cell development
Species: Homo sapiens
Database: Gene Ontology annotations
Description: The process aimed at the progression of a neural crest cell over time, from initial commitment of the cell to its specific fate, to the fully functional differentiated cell.
Identifier: GO:0014032
Parent terms: is a stem cell development; part of neural crest cell differentiation
Child terms with annotated genes: neural crest cell migration (25); cardiac neural crest cell development involved in heart development (7)
Aspect: biological process
Evidence codes: IBA biological aspect of ancestor; IEA electronic annotation; IMP mutant phenotype; ISS sequence or structural similarity; NAS non-traceable author statement; TAS traceable author statement

Genes annotated directly (14):
- ARB2A (ARB2 cotranscriptional regulator A): involved in, ISS
- CDH2 (cadherin 2): involved in, ISS; IEA
- CYP26C1 (cytochrome P450 family 26 subfamily C member 1): involved in, ISS
- FGF12 (fibroblast growth factor 12): involved in, NAS PMID:26399832
- KBTBD8 (kelch repeat and BTB domain containing 8): involved in, IMP PMID:26399832; IEA
- KLHL12 (kelch like family member 12): involved in, IMP PMID:27716508
- NOLC1 (nucleolar and coiled-body phosphoprotein 1): involved in, IMP PMID:26399832; NAS PMID:26399832
- NRG1 (neuregulin 1): involved in, TAS PMID:17432114
- PDCD6 (programmed cell death 6): involved in, IMP PMID:27716508
- PEF1 (penta-EF-hand domain containing 1): involved in, IMP PMID:27716508
- SNAI2 (snail family transcriptional repressor 2): involved in, IMP PMID:12444107
- SOX8 (SRY-box transcription factor 8): involved in, IBA
- TAPT1 (transmembrane anterior posterior transformation 1): involved in, ISS
- TCOF1 (treacle ribosome biogenesis factor 1): involved in, IMP PMID:26399832; NAS PMID:26399832

Complexes and other annotated entities (1):
- Ribosome biogenesis complex: involved in, NAS PMID:26399832

Further genes annotated to more specific terms (26):
- RADIL (Rap associating with DIL domain)
- SEMA3C (semaphorin 3C)
- FOLR1 (folate receptor alpha)
- SOX10 (SRY-box transcription factor 10)
- SHH (sonic hedgehog signaling molecule)
- GFAP (glial fibrillary acidic protein)
- HAND2 (heart and neural crest derivatives expressed 2)
- SEMA3D (semaphorin 3D)
- TBX1 (T-box transcription factor 1)
- GDNF (glial cell derived neurotrophic factor)
- EDN1 (endothelin 1)
- PITX2 (paired like homeodomain 2)
- FN1 (fibronectin 1)
- CORO1C (coronin 1C)
- PHACTR4 (phosphatase and actin regulator 4)
- CDC42 (cell division cycle 42)
- SEMA3A (semaphorin 3A)
- SEMA3F (semaphorin 3F)
- EDNRA (endothelin receptor type A)
- JAG1 (jagged canonical Notch ligand 1)
- HTR2B (5-hydroxytryptamine receptor 2B)
- ERBB4 (erb-b2 receptor tyrosine kinase 4)
- NRP1 (neuropilin 1)
- NRP2 (neuropilin 2)
- NRTN (neurturin)
- PHOX2B (paired like homeobox 2B)
